Organism: Homo sapiens
Source: ChEA3, GTEx co-expression library
Content: the 300 genes whose expression follows the factor's most closely across GTEx samples

Co-expressed genes (300):
ZNF521 RBFOX2 RNF146 ALS2 VWC2 LINC00304 MAB21L1 ARMC8 PCDHB18P ANKRD6 MICAL2 EN2 RUNX1T1 KIAA1614 GABRA6 SKI GPATCH8 TSPAN9 TRIM3 CHN2 BARHL2 ZIC2 CRTAM CNPY1 ZNF566
ABLIM1 FGF9 CDH15 ETV1 ZIC3 ZIC4 PPFIA4 AKAIN1 TUBA8 VN1R1 ZNF702P NEUROD1 MTCL2 SLC35F4 SYT2 KCNJ12 KCNK9 VSX1 PKD1 LINC01772 UNCX ZIC5 EPC2 ZNF532 CCDC175
TMEM266 ADAMTS16 ZBTB18 MTCL1 ADAM20P1 PCDHGC4 CACNA1A ZIC1 BARHL1 ZNF781 POLR3F MMP24 KLHL3 DAB2IP SHF NPTX1 SLC26A10P WSCD2 STXBP5L MDGA1 KCNC1 CBLN1 TIAM1 SRRM4 LINC02054
SPHKAP REV1 RAB9B FBXO11 GRM1 PRRT2 TLE2 SKOR1 ZBTB46 CBLN3 ZNF549 UBAP1L CADPS2 USP45 NFIX NREP CAMK2D PCDHGA5 PRR35 EML5 GRM4 CDON CLK4 DENND5B PAX6
FSTL5 TLL1 CEP68 ADAM22 MIR124-1HG CROCCP3 OIP5-AS1 ZNF286B TNRC6C KCND2 ZNF337 KPNA5 KCNJ3 RELN ZNF461 GARNL3 TMC2 ZNF420 DIRAS2 ZNF382 RPAP2 LINC02010 ADAMTS18 NRXN3 CECR2
TMEM178A ZBTB41 CAMKK2 TLX3 TMEM145 PDE1A VAX2 ZNF34 STARD4-AS1 SYNE1 ZP2 ZNF519 CLASP1 ZNF835 SCN2A PDE6C CUX1 KCTD2 MYT1 PAXIP1 ZFP37 GABRD TRIM67 ANK3 SPIN3
MORN1 SRRM3 COL13A1 PLCXD3 GRIK2 NEUROD2 STRC XKR7 ZNF25 NRG2 BICD1 PLCB4 DPF3 ANK1 MCF2L WAC CCNP ZNF493 CLVS2 EZH1 CA10 RBFOX3 SP4 POMGNT2 ADAM11
ARVCF C3orf18 TRMT9B SLC8A2 RBFADN MICAL3 ENO2 NPR2 OTX2 GRIN2C NYNRIN ZNF30 FGF3 GPR137C PCDHA8 GALNT9 CAMK4 MAP3K12 NR1D2 EMSY ZNF568 ZFP2 ZNF354C NBEA PRCD
PCDHA2 PDK2 LINC02110 FBXO31 PCDHB12 SLC6A7 SHISA8 HS3ST1 POU6F1 PCDHGA6 ZNF347 PPP3CB GDNF-AS1 LCN8 NLRP2B ZNF285 NFIA GACAT2 SYT4 TTC21B TSTD2 NPIPA2 PTPN4 LINC02693 MAGI2-AS3
TMEM151B GLCE FGF17 POLB EPDR1 ZNF704 GNPDA2 SRSF9 PTCHD1 KLHDC1 SOCS5 KIAA0087 PCDHA5 BRICD5 SNRNP48 TRANK1 CCDC177 MPP3 KCTD8 LINC01402 KCNA1 TTC33 NRXN2 MICU3 PLK5
RUFY2 TTC7B MEGF11 ZNF510 KCNAB3 PCBP4 CDH22 NR2C1 SH3GL2 SPOCK1 ZBTB10 ZNF593 FZD7 KLC2 MPDZ PYGO1 MIR4458HG PPEF2 ZSCAN26 TMEM132E STXBP1 JMJD1C GPR83 C20orf204 TFAP2E
FAT2 MINDY2 MAP4K3 CACNG2 PGBD1 ZNF614 RPRD2 ZNF727 TCF4 DISP2 CALN1 PHEX-AS1 LINC00562 OR1F1 PHF2 CHD7 SCN1B BIVM SCRT2 ZFYVE9 C2CD5 ZNF112 RMND5A LINC02145 PKIB

Transcription factor: ZFPM2 (zinc finger protein, FOG family member 2)
